PMC3240659__F3
Homo sapiens, Harmonizome dataset PFOCR Pathway Figure Associations 2023

Repeated Small Perturbation Approach Reveals Transcriptomic Steady States (Pathway Figure Optical Character Recognition, )

Study: PMC3240659
Link: https://pfocr.wikipathways.org/figures/PMC3240659__F3.html
Set type: pathway

Genes (17):
ID2, CASP3, CDKN1A, TGFBR2, GADD45A, PTGS2, EMP1, PMAIP1, MCM7, TP53, SMAD7, SEMA3B, CNN3, SLC38A1, UGCG, XPO1, ZFP36L2
